ZNF565 (zinc finger protein 565)
Homo sapiens, ChEA3 tissue library, lymphatic

Content: genes co-expressed with the factor in samples of this tissue

Co-expressed genes (300):
FAM227B, CDKL4, RP11-737O24.3, FANCD2OS, AC006014.7, RPL12P11, RP11-775J23.2, RP5-979D14.1, HNRNPKP4, EIF4EP2, C11orf42, RPS4XP13, RP11-673D15.8, RP11-172F4.2, UBQLN4P1, CTD-3035D6.1, HNRNPCP3, RP11-302B13.5, BEND3P2, RP11-350J20.9, AC068044.1, HS6ST1P1, RP11-355K23B.1, CTD-2207O23.10, UBE2V1P2,
KRT18P36, SH3GL1P2, ICE2P2, AC115617.2, S100A11P1, PSMD7P1, POM121L8P, KRT18P47, USP12PY, DACH2, CTD-2555K7.3, CTD-2014B16.2, BMS1P9, RP11-1134I14.4, RP11-486O13.3, MTND4P22, SNHG28, RP13-228J13.8, ATP5MC2P4, ACP4, RP11-753B7.2, SIRPAP1, RP11-446E9.1, OLIG1, RP11-460N20.7,
PROK1, SUCLG2P2, SLC16A6P1, RP11-543P15.1, CTD-3148I10.9, RP1-13D10.3, ABHD17AP4, RP11-356C4.6, SP3P, CMTM5, EGLN1P1, KCNH5, C19orf73, RP11-51L5.5, ADGRE3, BANF1P3, RP11-628J14.1, TAS2R13, BTNL8, AC112497.1, AP000295.9, ST20-MTHFS, TAF1A, PCDHGB8P, IGLC5,
UNGP1, RAD51L3-RFFL, SLC34A3, AC105339.1, CTC-559E9.6, RP11-56B16.1, ENPP7P11, AL049794.1, CDC20B, TADA2A, RGPD4, NANOGNB, SEC14L4, NHLRC4, NDST4, SPSB2, RP11-390M11.1, GP5, ITLN1, AC111200.2, SLC36A3, GGNBP1, ZNF630, DAND5, BMS1P11,
SAMD5, HCG4P7, SLC6A17, TAS2R43, ZNF79, HCN1, GPR35, CFAP119, MAGEB10, OBSCN-AS1, AC006946.12, RP5-837I24.1, AC004951.5, TERB2, TREH, TOR1B, PPT2-EGFL8, UNC5A, ODAPH, CRISP3, RP11-34P1.1, CHRNB4, DCPH1, CTD-2021A8.3, LLPH,
IPO7P1, TSPAN19, SPRYD7, HOATZ, DNAJB12, PEAK3, KLHL27, COIL, ZNF575, RP11-386M24.4, RP11-613M10.8, ASPHD2, CCDC134, C8orf34, CYB561D1, CCDC34, NUTM2E, B3GNT8, ANKMY2, PANX2, SERBP1P1, SETD9, GCLC, C2orf76, MYOZ3,
AC083899.3, SEPTIN14, RP11-153M7.3, CLEC4D, NKX3-2, NFXL1, OTOG, SDHAP2, AC004980.10, TMEM187, RP11-77K12.1, EEF1A1P38, NELFCD, FERP1, RBM14-RBM4, OLA1P2, AP4S1, HSP90AA4P, LGI1, AC136289.1, ZNF724, ZP3, C10orf105, AGBL1, RIOK3,
SLED1, RP11-820K3.3, CALM2P2, ATPSCKMT, MIR1915HG, MAP2K4, TMEM121, MAK, DTX2P1, CIART, SLFN12, THG1L, OTUD6A, CLDN16, IKZF4, TUBE1, ARPC3P5, TVP23A, CYP2D7, PTGES3L, TPTE2P6, PROB1, RP1L1, CLEC4E, BSN,
RPL3L, IL17RE, KLHL35, COMMD3-BMI1, MAPK13, P2RX6, PHYH, C2orf15, SUMO4, DLG2, INSRR, SUPT3H, MORN2, JRKL, MDS2, BCRP2, RP11-98J23.1, ZSCAN2, AC004386.4, TNXA, AC026248.1, PCDHB15, ACSM6, BLM, KBTBD12,
APOF, TRPV4, TFB2M, CNEP1R1, ZNF343, BCL2L14, CLEC4F, ABRAXAS2, BLOC1S3, SCN2B, CTD-3006G17.2, NEURL2, SLC37A2, SNX16, RP11-174O3.3, ZNF2, PITPNB, TOE1, ZNF230, FAM178B, EIF1AXP1, ZNF304, HMMR, CASTOR3P, CENPUP2,
ZFAND6, CHUK, ACTL10, CYP21A1P, AC083899.1, CEP20, GGPS1, PM20D1, FUT1, MTX2, LOXL1, RP11-1305N21.3, CMTM6, CHRFAM7A, ABCD2, C1DP1, SLC30A10, NIM1K, CCDC40, RP11-169L17.3, RNF214, CRLF2, DBR1, C5orf22, ARL6IP6,
ENKD1, ADRB2, ZNF429, LRRTM2, NLE1, MTO1, PGLYRP1, GLIPR1L2, UQCC4, MTHFD2P1, TRNT1, APAF1, RPS6KC1, RP11-266L9.1, BBS7, UBAP1, ISLR2, GZF1, SC22CB-1E7.1, ANKRD36BP1, LIN54, FBXL18, LGMNP1, TMX2, H3P6
